Organism: Xenopus laevis
Source: Alliance of Genome Resources disease annotations
Evidence codes: IEA electronic annotation

Associated genes (2):
- snrpb.L (small nuclear ribonucleoprotein polypeptides B and B1 L homeolog): implicated via orthology, IEA based on SNRPB (Hsa)
- snrpb.S (small nuclear ribonucleoprotein polypeptides B and B1 S homeolog): implicated via orthology, IEA based on SNRPB (Hsa)

Disease: cerebrocostomandibular syndrome
A syndrome characterized by severe micrognathia, posterior rib and palate defects, and often intellectual disability that has material basis in heterozygous mutation in SNRPB on 20p13.
Identifier: DOID:0111248
Synonyms: CCMS; CCM syndrome; cerebrocostomandibular-like syndrome; cerebro-costo-mandibular syndrome; rib gap defects with micrognathia; SNRPB-RELATED CONDITION
Parent terms: is a autosomal dominant disease; is a intellectual disability; is a syndrome; is a Micrognathism
